# TG(20:0/20:2n6/20:4(8Z,11Z,14Z,17Z))

Organism: Homo sapiens
Source: Harmonizome dataset HMDB Metabolites of Enzymes
Set type: metabolite
Association: protein-metabolite associations by manual literature curation
Measurement: association by literature curation

Genes (34):
PNPLA3 CPT2 MOGAT1 PNPLA4 MTTP MOGAT2 CD36 CETP LIPF MOGAT3 DGAT1 SLC27A1 APOA1 MGLL DGAT2 CPT1A CEL APOA4 APOC3 LIPE PLB1 APOA5 P4HB PNLIPRP1 LIPA
LPL CES1 LIPC APOE PNLIP APOB CPT1B PNLIPRP2 LIPG

Link: http://www.hmdb.ca/metabolites/HMDB45940
